# dextrocardia

Organism: Danio rerio
Source: Alliance of Genome Resources disease annotations
Evidence codes: IEA electronic annotation

A congenital defect in which the heart is located on the right side of the THORAX instead of on the left side (levocardia, the normal position). When dextrocardia is accompanied with inverted HEART ATRIA, a right-sided STOMACH, and a left-sided LIVER, the combination is called dextrocardia with SITUS INVERSUS. Dextrocardia may adversely affect other thoracic organs.

Associated genes (1):
- ciroz (ciliated left-right organizer protein containing ZP-N domains): implicated via orthology, IEA based on Ciroz (Mmu)

Further genes annotated to more specific terms (22):
slit2, dnai1.1, odad2, dnai1.2, mbl2, dnah5, dnah9l, drc1, hbl1, dnai2a, ccdc39, foxj1b, dnaaf3, hbl4, dnai2b, odad3, hbl2, foxj1a, zic3, si:dkey-233k19.3, ap1b1, daw1

Identifier: DOID:9565
Synonyms: Dextrocardias; heart predominantly in right hemithorax
Parent terms: is a congenital heart disease
Child terms with annotated genes: Kartagener syndrome (22); visceral heterotaxy 1 (1)
